# ATF6B (activating transcription factor 6 beta)

Organism: Homo sapiens
Source: ChEA3, GTEx co-expression library
Content: the 300 genes whose expression follows the factor's most closely across GTEx samples

Co-expressed genes (300):
ATP13A1, RNPEP, CLK2, PIGO, SLC35H1, ACIN1, ELOC, ITFG2, NADSYN1, IRF3, ISCA1, SETD3, UNK, AKTIP, PRKCSH, HDAC1, MEN1, SNRNP27, SNAPC5, VPS37A, PTBP1, ACYP2, PLXNB2, PRKN, PAIP1,
NDUFAF4, CORO1B, ETFRF1, STAT6, AKAP6, ERP29, LIG1, RHEB, CNOT3, TAF13, EPM2A, APH1A, MOCS2, TM9SF4, ST3GAL3, RPL18, PCNX3, RPL28, BRMS1L, SPRYD7, NKIRAS1, DDX39B, PFDN2, CISD1, FAM204A,
ZNF207, CASP2, RPS3, RAD9A, ABCC10, CDC37L1, CMC2, ARID1A, RPL27A, ZNF384, IKBKB, UBE2D4, RPS19, VBP1, FCHSD1, SBDS, POMP, RACK1, GTF3C2, FBXL17, HINT3, WBP4, CFL2, SLIRP, ANKHD1,
CGRRF1, RPL32P3, YAF2, SPG11, VMAC, DOK5, ERCC5, ATPAF1, PINK1, UBTF, RECQL5, OS9, CPNE1, RABEP2, CLN3, TRADD, SSH3, ZNF335, MRI1, NDUFA5, PCMT1, ARRDC1, CXXC1, AP5Z1, TTL,
IP6K2, PGBD2, DUSP3, RBM39, OSBPL1A, ZBTB47, SPIRE1, RAVER1, MAN1B1, FAM111A, U2AF2, POLM, WDR11, RPL7A, NGRN, BCL7B, PPIL2, MCM9, TMEM126A, SRSF6, RPS9, HBS1L, DIDO1, SCAMP4, ELMO3,
PDHX, ATP5MK, NDUFAF2, EMC2, RNF14, TTC1, NDUFB9, TARS3, MAEA, AKAP17A, AP1M2, DCTN6, SMARCD2, BTBD1, LYRM7, NEK8, CD99L2, SUCLA2, SPINT1-AS1, NDUFAF5, TMEM147-AS1, RHOQ, KDM4A, POLR2I, ALDH16A1,
PAIP2, CAP2, RWDD1, TAPT1, RBM23, CTNND1, LTAP1, STAU2, PRKRA, NDUFB6, SEC24C, ZSCAN16-AS1, OFD1, NVL, PGAP3, NFU1, COXFA4, LARGE2, FXR2, UGP2, FXYD1, SRCAP, RPL18A, D2HGDH, GPR108,
SCAMP2, NUMA1, SYTL1, DNAJC19, CAPN1, SOBP, PNPLA8, RPL8, ZCRB1, SCHIP1, SLC75A1, RPL10A, ATE1, NSUN5P1, TYK2, FAAP100, PFDN1, AP1G2, MTRF1L, ARHGEF19, DVL2, CUL9, SMARCD1, DPH3, KDF1,
RAB12, PSD4, FEZ2, C22orf39, MAP3K1, SNRNP25, FCSK, TOP3B, PRR12, PBX2, CIPC, NXPE3, RGL2, DBNL, GRN, PPP3CB, PCGF3, CDH1, HNRNPH1, SH2D3A, MRPS28, RUSF1, CACNA2D1, FBXO46, CHKB,
GANAB, TMEM80, KPNA4, ZNF853, RNF44, SYNPO, PSMC3, PNKP, ZNF271P, CCDC92, FAM111A-DT, MRPL47, FKBP3, APRT, GTF3C6, SHISA4, SLC25A6, NAA30, COQ4, PAN3, TMUB2, RCC2, STRAP, ZNF589, TMEM242,
CHD8, NIPAL2, MED23, VAMP8, CCSER2, PFDN4, TUBGCP2, KHNYN, ZNF837, DNAJA2, PRKD2, UBA7, DGKA, HNRNPL, KIFBP, GCSH, ALKBH5, UBE2V2, MTA2, ATAD1, MAP4, MVB12A, RPS12, INTS14, ANKZF1,
SP1, POLDIP3, MAPK13, RPS10, TRERF1, THOC7, MOGS, NECAP2, SELENOW, SLC25A33, MKKS, TTC33, KATNIP, BLTP3B, PPM1B, TEPSIN, PPP1R1A, RABEP1, COX11, ZNF700, ZNF276, GTF3A, COX6C, AK1, NUDT3
